GO term: 4-nitrophenol catabolic process
Species: Escherichia coli K-12
Database: Gene Ontology annotations
Description: The chemical reactions and pathways resulting in the breakdown of 4-nitrophenol, a nitroaromatic compound which is used in the production of dyes, leather treatment agents, fungicides and as an intermediate in the production of the insecticide parathion.
Identifier: GO:0046196
Synonyms: 4-nitrophenol breakdown; 4-nitrophenol catabolism; 4-nitrophenol degradation
Parent terms: is a 4-nitrophenol metabolic process; is a phenol-containing compound catabolic process; is a xenobiotic catabolic process
Aspect: biological process
Evidence codes: IDA direct assay

Genes annotated directly (1):
- feaB (phenylacetaldehyde dehydrogenase): acts upstream of or within, IDA PMID:9109378
